Organism: Escherichia coli K-12
Source: Gene Ontology annotations
Aspect: biological process
Evidence codes: IBA biological aspect of ancestor; IDA direct assay; IEA electronic annotation; IMP mutant phenotype

Genes annotated directly (5):
- lolB: acts upstream of or within, IMP PMID:1052496; IDA PMID:9384574 | involved in, IDA PMID:9384574; IEA
- lolA: involved in, IDA PMID:7628437; IBA; IEA
- lolE: acts upstream of or within, IDA PMID:10783239; IMP PMID:11844772 | involved in, IDA PMID:17509078; IEA; IBA
- lolC: acts upstream of or within, IDA PMID:10783239; IMP PMID:11844772 | involved in, IDA PMID:17509078; IBA
- lolD (lipoprotein release complex - ATP binding subunit): acts upstream of or within, IDA PMID:10783239; IMP PMID:11844772 | involved in, IMP PMID:10783239; IDA PMID:17509078; IBA; IEA

Complexes and other annotated entities (1):
- LolCDE lipoprotein ABC transporter complex: involved in, IDA PMID:17509078

GO term: lipoprotein localization to outer membrane
A process in which a lipoprotein is transported to, or maintained in, a specific location in an outer membrane.
Identifier: GO:0044874
Parent terms: is a lipoprotein localization to membrane
